# BPKDi

Organism: Homo sapiens
Source: Probes & Drugs

Targets (4):
- ADRB1 (adrenoceptor beta 1): biochemical pActivity 5.08
- PRKD1 (protein kinase D1): inhibitor; biochemical pActivity 9.0
- PRKD2 (protein kinase D2): inhibitor; biochemical pActivity 8.05
- PRKD3 (protein kinase D3): inhibitor; biochemical pActivity 9.0
